Phenotype: Hypogonadism
Organism: Homo sapiens
Source: Human Phenotype Ontology gene annotations
A decreased functionality of the gonad.
Identifier: HP:0000135
Synonyms: Decreased activity of gonads
Parent terms: is a Abnormality of reproductive system physiology; is a Puberty and gonadal disorders
Child terms with annotated genes: Male hypogonadism (48); Hypogonadotropic hypogonadism (180); Female hypogonadism (29); Hypergonadotropic hypogonadism (64)

Genes with this phenotype in their diseases (171):
- ABCD1: adrenoleukodystrophy (OMIM:300100)
- AIP: Prolactinoma (ORPHA:2965, very frequent)
- AIRE: Autoimmune polyendocrinopathy type 1 (ORPHA:3453, occasional); autoimmune polyendocrine syndrome type 1 (OMIM:240300, 2/4)
- ALG1: ALG1-congenital disorder of glycosylation (OMIM:608540, 1/1)
- ALX4: Frontonasal dysplasia-alopecia-genital anomalies syndrome (ORPHA:228390, very frequent)
- AMACR: Congenital bile acid synthesis defect type 4 (ORPHA:79095, occasional)
- ANAPC1: Rothmund-Thomson syndrome type 1 (ORPHA:221008, occasional)
- ANK1: 8p11.2 deletion syndrome (ORPHA:251066, very frequent)
- ANTXR1: GAPO syndrome (ORPHA:2067, occasional)
- AR (androgen receptor): partial androgen insensitivity syndrome (OMIM:312300)
- ARL6 (ARF like GTPase 6): Bardet-Biedl syndrome 1 (OMIM:209900); Bardet-Biedl syndrome (ORPHA:110, frequent)
- ARSL (arylsulfatase L): X-linked chondrodysplasia punctata 1 (OMIM:302950)
- ATP5F1A: Isolated ATP synthase deficiency (ORPHA:254913, occasional)
- ATP5F1D: Isolated ATP synthase deficiency (ORPHA:254913, occasional)
- ATP5F1E (ATP synthase F1 subunit epsilon): Isolated ATP synthase deficiency (ORPHA:254913, occasional)
- ATP5MK: Isolated ATP synthase deficiency (ORPHA:254913, occasional)
- ATP5PO: Isolated ATP synthase deficiency (ORPHA:254913, occasional)
- ATPAF2 (ATP synthase mitochondrial F1 complex assembly factor 2): Isolated ATP synthase deficiency (ORPHA:254913, occasional)
- ATRX: intellectual disability-hypotonic facies syndrome, X-linked, 1 (OMIM:309580)
- BBIP1: Bardet-Biedl syndrome (ORPHA:110, frequent)
- BBS1: Bardet-Biedl syndrome 1 (OMIM:209900); Bardet-Biedl syndrome (ORPHA:110, frequent)
- BBS10: Bardet-Biedl syndrome (ORPHA:110, frequent); Bardet-Biedl syndrome 10 (OMIM:615987)
- BBS12: Bardet-Biedl syndrome (ORPHA:110, frequent); Bardet-Biedl syndrome 12 (OMIM:615989, 2/2)
- BBS2: Bardet-Biedl syndrome (ORPHA:110, frequent); Bardet-Biedl syndrome 2 (OMIM:615981, 2/2)
- BBS4 (Bardet-Biedl syndrome 4): Bardet-Biedl syndrome (ORPHA:110, frequent); Bardet-Biedl syndrome 4 (OMIM:615982)
- BBS5 (Bardet-Biedl syndrome 5): Bardet-Biedl syndrome (ORPHA:110, frequent); Bardet-Biedl syndrome 5 (OMIM:615983, 1/1)
- BBS7: Bardet-Biedl syndrome (ORPHA:110, frequent); Bardet-Biedl syndrome 7 (OMIM:615984, 5/5)
- BBS9: Bardet-Biedl syndrome (ORPHA:110, frequent)
- BCL11A: 2p15p16.1 microdeletion syndrome (ORPHA:261349, occasional)
- BCS1L: Björnstad syndrome (ORPHA:123, occasional)
- BRAF: Craniopharyngioma (ORPHA:54595, frequent); Noonan syndrome 1 (OMIM:163950, occasional)
- BRCA1: Fanconi anemia (ORPHA:84, occasional)
- BRCA2: Fanconi anemia (ORPHA:84, occasional)
- BRIP1: Fanconi anemia (ORPHA:84, occasional)
- CAMKMT: 2p21 microdeletion syndrome (ORPHA:163693, very frequent)
- CASZ1: 1p36 deletion syndrome (ORPHA:1606, occasional)
- CCDC28B: Bardet-Biedl syndrome 1 (OMIM:209900)
- CDH23: Prolactinoma (ORPHA:2965, very frequent); TSH-secreting pituitary adenoma (ORPHA:91347, frequent)
- CDKN1C (cyclin dependent kinase inhibitor 1C): IMAGe syndrome (ORPHA:85173, very frequent)
- CEP19: Bardet-Biedl syndrome (ORPHA:110, frequent)
- CEP290: Bardet-Biedl syndrome (ORPHA:110, frequent)
- CFAP418: Bardet-Biedl syndrome (ORPHA:110, frequent)
- CHRNG: Autosomal recessive multiple pterygium syndrome (ORPHA:2990, frequent)
- CISD2: Wolfram syndrome (ORPHA:3463, occasional)
- CNBP: myotonic dystrophy type 2 (OMIM:602668)
- CTNNB1: Craniopharyngioma (ORPHA:54595, frequent)
- CUL4B: intellectual developmental disorder, X-linked, syndromic, Cabezas type (OMIM:300354); X-linked intellectual disability, Cabezas type (ORPHA:85293, occasional)
- DCAF17: Woodhouse-Sakati syndrome (ORPHA:3464, very frequent); Woodhouse-Sakati syndrome (OMIM:241080, 6/6)
- DDB2: Xeroderma pigmentosum (ORPHA:910, very frequent)
- DMPK: myotonic dystrophy type 1 (OMIM:160900)
- DNM1L: Autosomal dominant optic atrophy, classic form (ORPHA:98673, very rare)
- ERCC1: COFS syndrome (ORPHA:1466, frequent)
- ERCC2: COFS syndrome (ORPHA:1466, frequent); trichothiodystrophy 1, photosensitive (OMIM:601675); Xeroderma pigmentosum (ORPHA:910, very frequent)
- ERCC3: xeroderma pigmentosum group B (OMIM:610651); Xeroderma pigmentosum (ORPHA:910, very frequent)
- ERCC4: Fanconi anemia (ORPHA:84, occasional); Xeroderma pigmentosum (ORPHA:910, very frequent)
- ERCC5: COFS syndrome (ORPHA:1466, frequent); Xeroderma pigmentosum (ORPHA:910, very frequent)
- ERCC6: COFS syndrome (ORPHA:1466, frequent)
- ERCC8: Cockayne syndrome type 1 (OMIM:216400)
- FAAP100: Fanconi anemia (ORPHA:84, occasional)
- FANCA: Fanconi anemia (ORPHA:84, occasional)
- FANCB: Fanconi anemia complementation group B (OMIM:300514, 4/4); Fanconi anemia (ORPHA:84, occasional)
- FANCC: Fanconi anemia (ORPHA:84, occasional)
- FANCD2: Fanconi anemia (ORPHA:84, occasional)
- FANCE: Fanconi anemia (ORPHA:84, occasional)
- FANCF: Fanconi anemia (ORPHA:84, occasional)
- FANCG: Fanconi anemia (ORPHA:84, occasional)
- FANCI: Fanconi anemia (ORPHA:84, occasional)
- FANCL (FA complementation group L): Fanconi anemia (ORPHA:84, occasional)
- FANCM: Fanconi anemia (ORPHA:84, occasional)
- FEZF1: hypogonadotropic hypogonadism 22 with or without anosmia (OMIM:616030, 4/4)
- FGF17: hypogonadotropic hypogonadism 20 with or without anosmia (OMIM:615270)
- FMR1: Xq27.3q28 duplication syndrome (ORPHA:261483, very frequent)
- FSHB: hypogonadotropic hypogonadism 24 without anosmia (OMIM:229070)
- GABRD: 1p36 deletion syndrome (ORPHA:1606, occasional)
- GNAS: pseudohypoparathyroidism type 1C (OMIM:612462); pseudohypoparathyroidism type 1A (OMIM:103580)
- HAMP: HJV or HAMP-related hemochromatosis (ORPHA:79230, frequent); hemochromatosis type 2B (OMIM:613313, 2/2)
- HBB: Beta-thalassemia intermedia (ORPHA:231222, very rare)
- HDAC8: Cornelia de Lange syndrome 5 (OMIM:300882)
- HJV: HJV or HAMP-related hemochromatosis (ORPHA:79230, frequent)
- HSPG2: 1p36 deletion syndrome (ORPHA:1606, occasional)
- IER3IP1: microcephaly, epilepsy, and diabetes syndrome 1 (OMIM:614231, 3/12)
- IFT172: Bardet-Biedl syndrome (ORPHA:110, frequent)
- IFT27: Bardet-Biedl syndrome 19 (OMIM:615996, 9/23); Bardet-Biedl syndrome (ORPHA:110, frequent)
- IFT54: Senior-Loken syndrome 9 (OMIM:616629, 1/8)
- IFT74: Bardet-Biedl syndrome (ORPHA:110, frequent); Bardet-Biedl syndrome 22 (OMIM:617119, 1/1)
- IGF1: Growth delay due to insulin-like growth factor type 1 deficiency (ORPHA:73272, frequent)
- IL17RD: hypogonadotropic hypogonadism 18 with or without anosmia (OMIM:615267)
- KCNAB2: 1p36 deletion syndrome (ORPHA:1606, occasional)
- LEP: obesity due to congenital leptin deficiency (OMIM:614962)
- LMNA: Atypical Werner syndrome (ORPHA:79474, very frequent)
- LUZP1: 1p36 deletion syndrome (ORPHA:1606, occasional)
- LZTFL1 (leucine zipper transcription factor like 1): Bardet-Biedl syndrome 17 (OMIM:615994, 2/2); Bardet-Biedl syndrome (ORPHA:110, frequent)
- MAD2L2: Fanconi anemia (ORPHA:84, occasional)
- MAGEL2: Schaaf-Yang syndrome (ORPHA:398069, frequent); Schaaf-Yang syndrome (OMIM:615547, 3/4)
- MAP2K1: Noonan syndrome 1 (OMIM:163950, occasional)
- MDM2: lessel-kubisch syndrome (OMIM:618681, 1/1)
- MEN1 (menin 1): Prolactinoma (ORPHA:2965, very frequent)
- MKKS: Bardet-Biedl syndrome (ORPHA:110, frequent)
- MKS1: Bardet-Biedl syndrome (ORPHA:110, frequent)
- MMP23B: 1p36 deletion syndrome (ORPHA:1606, occasional)
- MT-ATP6: Isolated ATP synthase deficiency (ORPHA:254913, occasional)
- MT-ATP8: Isolated ATP synthase deficiency (ORPHA:254913, occasional)
- MYH3: Autosomal recessive multiple pterygium syndrome (ORPHA:2990, frequent)
- MYT1L: MYT1L-related developmental delay-intellectual disability-obesity syndrome (ORPHA:647799, very rare)
- NECTIN1: Cleft lip/palate-ectodermal dysplasia syndrome (ORPHA:3253, frequent)
- NPHP1: Bardet-Biedl syndrome (ORPHA:110, frequent)
- OPA1: Autosomal dominant optic atrophy, classic form (ORPHA:98673, very rare)
- PALB2: Fanconi anemia (ORPHA:84, occasional)
- PDE4D: Acrodysostosis (ORPHA:950, occasional)
- PDPN: 1p36 deletion syndrome (ORPHA:1606, occasional)
- PEX1: Deafness-enamel hypoplasia-nail defects syndrome (ORPHA:3220, very frequent)
- PEX6: Deafness-enamel hypoplasia-nail defects syndrome (ORPHA:3220, very frequent)
- PHF6 (PHD finger protein 6): Borjeson-Forssman-Lehmann syndrome (ORPHA:127, very frequent)
- PHGDH: 3-phosphoglycerate dehydrogenase deficiency, infantile/juvenile form (ORPHA:79351, occasional)
- PNPLA6: Oliver-McFarlane syndrome (OMIM:275400, 3/3); Trichomegaly-retina pigmentary degeneration-dwarfism syndrome (ORPHA:3363, frequent); Cerebellar ataxia-hypogonadism syndrome (ORPHA:1173, very frequent)
- POLE: IMAGe syndrome (ORPHA:85173, very frequent)
- PPIB: Autosomal dominant optic atrophy, classic form (ORPHA:98673, very rare)
- PPM1B: 2p21 microdeletion syndrome (ORPHA:163693, very frequent)
- PRDM16: 1p36 deletion syndrome (ORPHA:1606, occasional)
- PREPL: 2p21 microdeletion syndrome (ORPHA:163693, very frequent)
- PRKAR1A (protein kinase cAMP-dependent type I regulatory subunit alpha): Acrodysostosis (ORPHA:950, occasional); Acrodysostosis 1 with or without hormone resistance (OMIM:101800)
- PRKCZ: 1p36 deletion syndrome (ORPHA:1606, occasional)
- PROP1: pituitary hormone deficiency, combined, 2 (OMIM:262600)
- PTDSS1: Lenz-Majewski hyperostotic dysplasia (ORPHA:2658, occasional)
- PTPN11: Noonan syndrome 1 (OMIM:163950, occasional)
- RAD51: Fanconi anemia (ORPHA:84, occasional)
- RAD51C: Fanconi anemia (ORPHA:84, occasional)
- RECQL4: Rothmund-Thomson syndrome type 2 (OMIM:268400)
- REL: 2p15p16.1 microdeletion syndrome (ORPHA:261349, occasional)
- RERE: 1p36 deletion syndrome (ORPHA:1606, occasional)
- RFWD3: Fanconi anemia (ORPHA:84, occasional)
- RNF216: Cerebellar ataxia-hypogonadism syndrome (ORPHA:1173, very frequent)
- SCAPER: Bardet-Biedl syndrome (ORPHA:110, frequent)
- SCLT1 (sodium channel and clathrin linker 1): Bardet-Biedl syndrome (ORPHA:110, frequent)
- SDCCAG8: Bardet-Biedl syndrome 16 (OMIM:615993); Bardet-Biedl syndrome (ORPHA:110, frequent)
- SEMA3A: hypogonadotropic hypogonadism 16 with or without anosmia (OMIM:614897, 2/3)
- SGPL1: nephrotic syndrome 14 (OMIM:617575)
- SIL1: Marinesco-Sjögren syndrome (ORPHA:559, very frequent)
- SIM1: SIM1-related Prader-Willi-like syndrome (ORPHA:398079, very frequent)
- SKI: 1p36 deletion syndrome (ORPHA:1606, occasional)
- SLC29A3: H syndrome (ORPHA:168569, occasional)
- SLC30A7: ZIEGLER-HUANG SYNDROME (OMIM:620501, 2/2)
- SLC39A4: acrodermatitis enteropathica (OMIM:201100)
- SLC3A1: 2p21 microdeletion syndrome (ORPHA:163693, very frequent)
- SLX4: Fanconi anemia (ORPHA:84, occasional)
- SMAD4: Myhre syndrome (ORPHA:2588, occasional)
- SMCHD1: Hyposmia-nasal and ocular hypoplasia-hypogonadotropic hypogonadism syndrome (ORPHA:2250, very frequent)
- SNAP29: CEDNIK syndrome (ORPHA:66631, occasional)
- SOX10: Peripheral demyelinating neuropathy-central dysmyelinating leukodystrophy-Waardenburg syndrome-Hirschsprung disease (ORPHA:163746, frequent); Waardenburg syndrome type 4C (OMIM:613266)
- SPEN: 1p36 deletion syndrome (ORPHA:1606, occasional)
- STEAP3: severe congenital hypochromic anemia with ringed sideroblasts (OMIM:615234, 3/3); Severe congenital hypochromic anemia with ringed sideroblasts (ORPHA:300298, frequent)
- STS: Syndromic recessive X-linked ichthyosis (ORPHA:281090, occasional)
- STUB1: autosomal recessive spinocerebellar ataxia 16 (OMIM:615768); Autosomal recessive cerebellar ataxia due to STUB1 deficiency (ORPHA:412057, occasional)
- TGFB1: Camurati-Engelmann disease (ORPHA:1328, occasional)
- TGFB2: Camurati-Engelmann disease 2 (OMIM:606631)
- TP53: bone marrow failure syndrome 5 (OMIM:618165, 1/1)
- TRIM32: Bardet-Biedl syndrome (ORPHA:110, frequent); Bardet-Biedl syndrome 11 (OMIM:615988)
- TTC8: Bardet-Biedl syndrome (ORPHA:110, frequent); Bardet-Biedl syndrome 8 (OMIM:615985, 5/6)
- TWNK: progressive external ophthalmoplegia with mitochondrial DNA deletions, autosomal dominant 3 (OMIM:609286, occasional)
- UBE2T: Fanconi anemia (ORPHA:84, occasional)
- UBE4B: 1p36 deletion syndrome (ORPHA:1606, occasional)
- USP7: Hao-Fountain syndrome due to 16p13.2 microdeletion (ORPHA:500055, frequent)
- VPS4A: cerebellar hypoplasia-intellectual disability-congenital microcephaly-dystonia-anemia-growth retardation syndrome (OMIM:619273, 1/4)
- WDPCP: Bardet-Biedl syndrome (ORPHA:110, frequent)
- WFS1: Wolfram syndrome (ORPHA:3463, occasional)
- WRN: Werner syndrome (OMIM:277700); Werner syndrome (ORPHA:902, very frequent)
- XPA: Xeroderma pigmentosum (ORPHA:910, very frequent)
- XPC: Xeroderma pigmentosum (ORPHA:910, very frequent)
- XPO1: 2p15p16.1 microdeletion syndrome (ORPHA:261349, occasional)
- XRCC2: Fanconi anemia (ORPHA:84, occasional)
- ZBTB20: Intellectual disability-cataracts-calcified pinnae-myopathy syndrome (ORPHA:3042, very frequent)

Genes in whose patients this phenotype was looked for and not seen (3):
- SPRTN (SprT-like N-terminal domain): progeroid features-hepatocellular carcinoma predisposition syndrome (OMIM:616200, 0/3)
- CUL7 (cullin 7): 3M syndrome 1 (OMIM:273750, 0/1)
- BCS1L : Bjornstad syndrome (OMIM:262000, 0/3)

Further genes annotated to more specific terms (197):
MT-CO2, SMARCB1, EMX2, CYP17A1, PMM2, SNORD116-1, MRE11, BRCC3, PRLR, LHX4, NF2, FOXL2, DCC, NR0B1, LHB, CBX2, OTX2, LIMK1, SNRPN, BMP2, DNAL4, HESX1, GTF2IRD1, PWRN1, VPS37D,
RASA2, RRM2B, GLI2, CYB5A, MT-CO3, DHH, TP63, POLA1, ELN, WWOX, GATA4, BUD23, MAP3K1, TBL2, SOS2, TUBB2B, NTN1, MANF, HS6ST1, GNRH1, BMPR1B, KIF21A, KRAS, PROK2, AHSG,
SEMA3E, RAF1, SUFU, POLR1C, MT-TS1, MT-ND6, RIN2, BAZ1B, FKBP6, MT-ND1, TERT, LEPR, CHD7, ZMPSTE24, GALK1, PCSK1, EIF4H, SRY, OCA2, COQ2, KISS1R, MT-TS2, PRORP, CLPP, ZFX,
NPAP1, EIF2S3, SOS1, NDN, ITGB6, NRAS, AKT1, MGME1, NCF1, KISS1, COL25A1, SPRED2, LSS, MKRN3-AS1, MT-TF, POLR3B, CTDP1, RBM28, STX1A, SRA1, PWAR1, RNU4ATAC, SPRY4, WDR11, CPE,
POLG, AXL, SMARCE1, RAB3GAP2, SAMD9, TAC3, PRDM13, LHCGR, DNAJC30, PROKR2, SNORD115-1, MT-CO1, WT1, GPR101, NSMF, GTF2IRD2, SIX6, MT-TW, POU1F1, GTF2I, HERC2, TRAF7, FGFR1, NDNF, LZTR1,
POLR3K, PLXND1, DMXL2, ALMS1, PHOX2A, FOXA2, CYP19A1, LAS1L, SOX9, TCF12, TACR3, MT-TL1, GALT, DMRT1, CBL, GNRHR, POLD1, TMEM270, SNHG14, CTNS, MRPS7, SOX3, HFE, PIK3CA, TFR2,
SQSTM1, BMP6, POLR3A, TUBB3, SOX2, CCDC141, PDGFB, BMP4, RRAS2, NUP107, REV3L, APTX, SMO, PTCH2, MT-TH, DUSP6, RRAS, FGF8, CLIP2, TUBA1A, LIG3, RFC2, ZFPM2, ATM, NR5A1,
CHD4, LHX3, PTCH1, FLRT3, MECP2, MT-ND4, VAMP7, BAP1, MT-ND5, TYMP, BMP15, RAB3GAP1, DHX37, GJB2, NHLH2, MKRN3, MRAS, RIT1, METTL27, SCP2, ANOS1, MT-TQ
